Organism: Homo sapiens
Source: Enrichr library lncHUB lncRNA Co-Expression
Set type: genes whose expression correlates most with the named gene across public RNA-seq samples
Resource: https://amp.pharm.mssm.edu/lnchub/

Genes (100):
PEX12, SETD3, GMCL2, C22orf39, CGNL1, CIPC, BCL2L13, MPDZ, TSPYL1, SPECC1L, CLN5, GLUD2, MCFD2, FBXO7, DHFR2, FBXL17, PPM1A, PIK3R4, PIGY, ARHGEF12, PIGV, BLTP3B, NIPAL3, FBXL3, LAMP2,
NBR1, PPARA, HBP1, OSBP, BTD, ACO2, SEL1L, SLC17A5, CTSO, PDP2, UMAD1, MAPDA, ST13, SERINC4, CRY2, TMEM184C, ZFYVE1, PCYOX1, PRPS1L1, CDC14C, METTL14, SLC25A30, SORD, MAPK1, BLOC1S6,
TMEM192, DTWD2, FAM114A2, APOOL, EPHX2, HADHB, MMUT, FITM2, SEC24B, PEX19, HCFC2, SCARB2, ALDH9A1, EIF4ENIF1, RNF11, MIGA1, TEF, MIEF1, PJA2, SLC30A9, UBR3, RRAGD, GIGYF2, RNF20, PALS1,
ARHGAP6, TCTA, NUDT12, FBXO8, MTMR3, SBF2, VTI1B, POLDIP3, ZC3H7B, AUH, MUL1, IVD, TOR1AIP1, KCTD18, ACSL1, TEX2, SETD7, DBT, SF3A1, DCAF11, RNF185, STIM1, CFAP97, BCL2L2, MFN2

Gene set: RNF185-AS1
